Organism: Homo sapiens
Source: DGIdb

Targets (4):
- CA1 (carbonic anhydrase 1): inhibitor; GuideToPharmacology
- CA2 (carbonic anhydrase 2): inhibitor; GuideToPharmacology
- CA4 (carbonic anhydrase 4): inhibitor; GuideToPharmacology
- CA9 (carbonic anhydrase 9): inhibitor; GuideToPharmacology

Compound: COMPOUND 5A [PMID: 31287314]
